GO term: positive regulation of maintenance of mitotic sister chromatid cohesion
Species: Canis lupus familiaris
Database: Gene Ontology annotations
Description: Any process that increases the extent to which the association between sister chromatids of a replicated chromosome is maintained during a mitotic cell cycle.
Identifier: GO:0034184
Parent terms: is a positive regulation of maintenance of sister chromatid cohesion; is a regulation of maintenance of mitotic sister chromatid cohesion
Regulates: positively regulates maintenance of mitotic sister chromatid cohesion
Child terms with annotated genes: positive regulation of maintenance of mitotic sister chromatid cohesion, centromeric (1)
Aspect: biological process
Evidence codes: IEA electronic annotation

Genes annotated directly (3):
- MACROH2A1 (macroH2A.1 histone): involved in, IEA
- SLF1 (SMC5-SMC6 complex localization factor 1): involved in, IEA
- SLF2 (SMC5-SMC6 complex localization factor 2): involved in, IEA

Further genes annotated to more specific terms (1):
- BUB1 (BUB1 mitotic checkpoint serine/threonine kinase)
